# transforming growth factor beta receptor activity, type I (GO:0005025)

Organism: Rattus norvegicus
Source: miEAA, GO Annotations indirect mature

microRNAs (7):
rno-miR-130a-3p, rno-miR-290, rno-miR-30a-5p, rno-miR-30b-5p, rno-miR-30c-5p, rno-miR-30e-5p, rno-miR-382-5p
